# Yellow fever virus non-structural protein NS3

Organism: Homo sapiens
Source: Enrichr library Virus-Host PPI P-HIPSTer 2020
Set type: human proteins that interact, or are predicted to interact, with a virus or viral protein
Resource: http://phipster.org/

Genes (48):
AMBP, APLP2, APP, ARHGEF4, ATM, B2M, BAG3, BRCA1, CD8A, COL28A1, COL6A3, COL7A1, CSNK2A1, DDX3X, EP300, EPPIN, FN1, GRB2, LILRB1, MAGOH, NDUFA9, NPM1, PAPLN, PFAS, PKM,
SFN, SPINT1, SPINT2, SPINT3, SPINT4, SQSTM1, SRC, STAT1, STAT3, SUMO2, TARS1, TFPI, TFPI2, TRIM28, WFDC8, WFIKKN1, WFIKKN2, YWHAB, YWHAE, YWHAG, YWHAH, YWHAQ, YWHAZ
